# BL821 (NOC3L)

Organism: Homo sapiens
Source: Harmonizome dataset NURSA Protein Complexes
Set type: protein complex
Association: protein-protein complex associations by identification of protein in complex recovered using IP-MS
Measurement: protein complex by immuno-precipitation followed by mass spectrometry

Genes (101):
- RPS3 (ribosomal protein S3)
- HSPA1L (heat shock protein family A (Hsp70) member 1 like)
- MTA3 (metastasis associated 1 family member 3)
- ARAF (A-Raf proto-oncogene, serine/threonine kinase)
- TACC2 (transforming acidic coiled-coil containing protein 2)
- PRPF19 (pre-mRNA processing factor 19)
- HSPA1B (heat shock protein family A (Hsp70) member 1B)
- U2AF1 (U2 small nuclear RNA auxiliary factor 1)
- C4B (complement C4B (Chido/Rodgers blood group))
- HDAC1 (histone deacetylase 1)
- SNU13 (small nuclear ribonucleoprotein 13)
- DDX5 (DEAD-box helicase 5)
- HSP90AB1 (heat shock protein 90 alpha family class B member 1)
- NOP2 (NOP2 nucleolar protein)
- EHBP1 (EH domain binding protein 1)
- GOPC (golgi associated PDZ and coiled-coil motif containing)
- RUFY1 (RUN and FYVE domain containing 1)
- EBNA1BP2 (EBNA1 binding protein 2)
- TCOF1 (treacle ribosome biogenesis factor 1)
- TUBA1C (tubulin alpha 1c)
- SF3A1 (splicing factor 3a subunit 1)
- RPL3 (ribosomal protein L3)
- HSPA2 (heat shock protein family A (Hsp70) member 2)
- XRCC6 (X-ray repair cross complementing 6)
- EEF1A2 (eukaryotic translation elongation factor 1 alpha 2)
- RUFY3 (RUN and FYVE domain containing 3)
- UBA52 (ubiquitin A-52 residue ribosomal protein fusion product 1)
- TUBB6 (tubulin beta 6 class V)
- CCT3 (chaperonin containing TCP1 subunit 3)
- SAR1A (secretion associated Ras related GTPase 1A)
- EEF1G (eukaryotic translation elongation factor 1 gamma)
- WTAP (WT1 associated protein)
- CFAP161 (cilia and flagella associated protein 161)
- TUBB4B (tubulin beta 4B class IVb)
- MYH9 (myosin heavy chain 9)
- LMNA (lamin A/C)
- POLR1C (RNA polymerase I and III subunit C)
- EXOSC1 (exosome component 1)
- RBBP7 (RB binding protein 7, chromatin remodeling factor)
- NEK9 (NIMA related kinase 9)
- NUCLEOLIN (nucleolin multifunctional protein)
- DDX39A (DExD-box helicase 39A)
- HSPA8 (heat shock protein family A (Hsp70) member 8)
- MYH11 (myosin heavy chain 11)
- DDX21 (DExD-box helicase 21)
- DDB1 (damage specific DNA binding protein 1)
- NAT10 (N-acetyltransferase 10)
- RUVBL2 (RuvB like AAA ATPase 2)
- SMARCC2 (SWI/SNF related BAF chromatin remodeling complex subunit C2)
- ACTG1 (actin gamma 1)
- RPL10A (ribosomal protein L10a)
- HUWE1 (HECT, UBA and WWE domain containing E3 ubiquitin protein ligase 1)
- MAD1L1 (mitotic arrest deficient 1 like 1)
- TARDBP (TAR DNA binding protein)
- HSPB1 (heat shock protein family B (small) member 1)
- NPM1 (nucleophosmin 1)
- POLR1E (RNA polymerase I subunit E)
- MYL12A (myosin light chain 12A)
- HSPA5 (heat shock protein family A (Hsp70) member 5)
- POLDIP3 (DNA polymerase delta interacting protein 3)
- LOC390998
- RPS4X (ribosomal protein S4 X-linked)
- HNRNPU (heterogeneous nuclear ribonucleoprotein U)
- OGFR (opioid growth factor receptor)
- TOP2A (DNA topoisomerase II alpha)
- DSP (desmoplakin)
- DCD (dermcidin)
- RBBP5 (RB binding protein 5, histone lysine methyltransferase complex subunit)
- DDX17 (DEAD-box helicase 17)
- RUFY2 (RUN and FYVE domain containing 2)
- RPS2 (ribosomal protein S2)
- TUBB2A (tubulin beta 2A class IIa)
- POLR1G (RNA polymerase I subunit G)
- HSPA6 (heat shock protein family A (Hsp70) member 6)
- FLNA (filamin A)
- RPL13 (ribosomal protein L13)
- RPL7A (ribosomal protein L7a)
- CHTOP (chromatin target of PRMT1)
- TPP2 (tripeptidyl peptidase 2)
- RPLP2 (ribosomal protein lateral stalk subunit P2)
- NUMA1 (nuclear mitotic apparatus protein 1)
- RPL4 (ribosomal protein L4)
- RBMX (RNA binding motif protein X-linked)
- RFC2 (replication factor C subunit 2)
- TUBA3E (tubulin alpha 3e)
- SNRNP200 (small nuclear ribonucleoprotein U5 subunit 200)
- RBM15 (RNA binding motif protein 15)
- POLI (DNA polymerase iota)
- TACC1 (transforming acidic coiled-coil containing protein 1)
- DHX9 (DExH-box helicase 9)
- RPS8 (ribosomal protein S8)
- RPL11 (ribosomal protein L11)
- DDX3Y (DEAD-box helicase 3 Y-linked)
- RPLP0 (ribosomal protein lateral stalk subunit P0)
- TUBB (tubulin beta class I)
- TOP2B (DNA topoisomerase II beta)
- EPRS1 (glutamyl-prolyl-tRNA synthetase 1)
- DLST (dihydrolipoamide S-succinyltransferase)
- EEF1B2 (eukaryotic translation elongation factor 1 beta 2)
- ALYREF (Aly/REF export factor)
- EEF1D (eukaryotic translation elongation factor 1 delta)
